HP_AORTIC_REGURGITATION
Homo sapiens, MSigDB 2026.2.Hs, Human Phenotype Ontology

Aortic regurgitation. An insufficiency of the aortic valve, leading to regurgitation (backward flow) of blood from the aorta into the left ventricle. [https://orcid.org/0000-0002-0736-9199]

Exact source: HP:0001659

Members (112):
- ACTA2 (actin alpha 2, smooth muscle)
- ADA2 (adenosine deaminase 2)
- ADAMTS19 (ADAM metallopeptidase with thrombospondin type 1 motif 19)
- ALDH18A1 (aldehyde dehydrogenase 18 family member A1)
- ARF1 (ARF GTPase 1)
- ARFGEF2 (ARF guanine nucleotide exchange factor 2)
- ARSK (arylsulfatase family member K)
- ATP6V1E1 (ATPase H+ transporting V1 subunit E1)
- BCL11A (BCL11 transcription factor A)
- BCR (BCR activator of RhoGEF and GTPase)
- BUB1 (BUB1 mitotic checkpoint serine/threonine kinase)
- BUB1B (BUB1 mitotic checkpoint serine/threonine kinase B)
- BUB3 (BUB3 mitotic checkpoint protein)
- BUD13 (BUD13 spliceosome associated protein)
- C12orf57 (chromosome 12 open reading frame 57)
- C4A (complement C4A (Chido/Rodgers blood group))
- CCNQ (cyclin Q)
- CCR1 (C-C motif chemokine receptor 1)
- CEP57 (centrosomal protein 57)
- CHST14 (carbohydrate sulfotransferase 14)
- CHST3 (carbohydrate sulfotransferase 3)
- COA6 (cytochrome c oxidase assembly factor 6)
- COL1A2 (collagen type I alpha 2 chain)
- CRKL (CRK like proto-oncogene, adaptor protein)
- D2HGDH (D-2-hydroxyglutarate dehydrogenase)
- DOHH (deoxyhypusine hydroxylase)
- DYRK1A (dual specificity tyrosine phosphorylation regulated kinase 1A)
- EFEMP2 (EGF-like fibulin extracellular matrix protein 2)
- EHMT1 (euchromatic histone lysine methyltransferase 1)
- ELN (elastin)
- EMILIN1 (elastin microfibril interfacer 1)
- ERAP1 (endoplasmic reticulum aminopeptidase 1)
- ERMARD (ER membrane associated RNA degradation)
- FAS (Fas cell surface death receptor)
- FBLN5 (fibulin 5)
- FBN1 (fibrillin 1)
- FLNA (filamin A)
- FOXE3 (forkhead box E3)
- GATA4 (GATA binding protein 4)
- GATA5 (GATA binding protein 5)
- GJA5 (gap junction protein alpha 5)
- GJA8 (gap junction protein alpha 8)
- GNPTAB (N-acetylglucosamine-1-phosphate transferase subunits alpha and beta)
- GNPTG (N-acetylglucosamine-1-phosphate transferase subunit gamma)
- HCN4 (hyperpolarization activated cyclic nucleotide gated potassium channel 4)
- HEATR3 (HEAT repeat containing 3)
- HEY2 (hes related family bHLH transcription factor with YRPW motif 2)
- HLA-B (major histocompatibility complex, class I, B)
- HYAL2 (hyaluronidase 2)
- IDUA (alpha-L-iduronidase)
- IFNGR1 (interferon gamma receptor 1)
- IFT56 (intraflagellar transport 56)
- IL10 (interleukin 10)
- IL12A (interleukin 12A)
- IL12A-AS1 (IL12A antisense RNA 1)
- IL12B (interleukin 12B)
- IL23R (interleukin 23 receptor)
- KIFBP (kinesin family binding protein)
- KLRC4 (killer cell lectin like receptor C4)
- LMNA (lamin A/C)
- LMOD2 (leiomodin 2)
- LOX (lysyl oxidase)
- MAN2B1 (mannosidase alpha class 2B member 1)
- MAP1B (microtubule associated protein 1B)
- MAPK1 (mitogen-activated protein kinase 1)
- MAT2A (methionine adenosyltransferase 2A)
- MAU2 (MAU2 sister chromatid cohesion factor)
- MEFV (MEFV innate immunity regulator, pyrin)
- MFAP5 (microfibril associated protein 5)
- MLX (MAX dimerization protein MLX)
- MYH11 (myosin heavy chain 11)
- MYLK (myosin light chain kinase)
- NEDD4L (NEDD4 like E3 ubiquitin protein ligase)
- NKX2-5 (NK2 homeobox 5)
- NOTCH1 (notch receptor 1)
- NSD1 (nuclear receptor binding SET domain protein 1)
- PCGF2 (polycomb group ring finger 2)
- PDSS1 (decaprenyl diphosphate synthase subunit 1)
- PEX2 (peroxisomal biogenesis factor 2)
- PLXND1 (plexin D1)
- PRKG1 (protein kinase cGMP-dependent 1)
- PTBP1 (polypyrimidine tract binding protein 1)
- PUF60 (poly(U) binding splicing factor 60)
- REL (REL proto-oncogene, NF-kB subunit)
- ROBO4 (roundabout guidance receptor 4)
- SHOC2 (SHOC2 leucine rich repeat scaffold protein)
- SKIC2 (SKI2 subunit of superkiller complex)
- SKIC3 (SKI3 subunit of superkiller complex)
- SLC2A10 (solute carrier family 2 member 10)
- SLC35A1 (solute carrier family 35 member A1)
- SMAD2 (SMAD family member 2)
- SMAD3 (SMAD family member 3)
- SMAD4 (SMAD family member 4)
- SMAD6 (SMAD family member 6)
- SON (SON DNA and RNA binding protein)
- SPRED2 (sprouty related EVH1 domain containing 2)
- SPTBN1 (spectrin beta, non-erythrocytic 1)
- STAT4 (signal transducer and activator of transcription 4)
- SZT2 (SZT2 subunit of KICSTOR complex)
- TAB2 (TGF-beta activated kinase 1 (MAP3K7) binding protein 2)
- TGFB2 (transforming growth factor beta 2)
- TGFB3 (transforming growth factor beta 3)
- TGFBR1 (transforming growth factor beta receptor 1)
- TGFBR2 (transforming growth factor beta receptor 2)
- THSD4 (thrombospondin type 1 domain containing 4)
- TLR4 (toll like receptor 4)
- TMTC3 (transmembrane O-mannosyltransferase targeting cadherins 3)
- TRIP13 (thyroid hormone receptor interactor 13)
- UBAC2 (UBA domain containing 2)
- XPO1 (exportin 1)
- YY1AP1 (YY1 associated protein 1)
- ZMPSTE24 (zinc metallopeptidase STE24)
